TG(22:1(13Z)/14:1(9Z)/22:2(13Z,16Z))
Homo sapiens, Harmonizome dataset HMDB Metabolites of Enzymes

Link: http://www.hmdb.ca/metabolites/HMDB51534
Set type: metabolite
Association: protein-metabolite associations by manual literature curation
Measurement: association by literature curation

Genes (34):
CPT1B, LIPC, MGLL, LPL, APOE, DGAT2, MOGAT1, APOA4, LIPF, PNLIP, SLC27A1, PNLIPRP2, CPT1A, APOA5, PNPLA3, APOC3, DGAT1, LIPA, MOGAT2, APOB, MTTP, MOGAT3, PLB1, CEL, APOA1,
LIPE, CES1, PNPLA4, CD36, CETP, P4HB, PNLIPRP1, CPT2, LIPG
